Organism: Homo sapiens
Source: ChEA3 tissue library, urinary
Content: genes co-expressed with the factor in samples of this tissue

Co-expressed genes (300):
STEAP1, RP13-16H11.9, AC073135.3, FRG2FP, RP13-77O11.8, SSX15P, C1QL2, GRP, OR4E2, NEUROD6, KRT40, PRAC1, RP11-552J9.11, SPPL2C, RP11-552J9.9, LMX1A, SLC18A3, KCNK18, NKX2-2, GSC, PCDH8, LOXHD1, ADGRA1, OR4E1, ARX,
TMEM114, PAX7, BRINP2, ADRA1D, AMER2, STMN4, UGT3A2, VAX1, SPHKAP, ADARB2, SOX1, FRG2C, CTC-327F10.1, TPTE2, CYP26B1, SHISA7, NEU4, KRTAP4-11, FFAR3, TMEM215, SSX19P, RP11-552J9.1, EGR4, MLC1, SERTM1,
GSTM3P1, DRD2, DKK2, GOT1L1, TRMT9B, JAKMIP2, ACTN2, RP13-34L8.7, ISM2, SSX6P, RP11-552J9.12, AIFM1P1, RP11-728L1.1, ARPP21, PGLYRP2, KRTAP10-6, ANKRD18DP, KRTAP21-1, KRTAP10-13P, CHAT, CTB-16J4.1, SHANK1, RP11-38O23.7, BDP1, SCN1A,
LINGO1, GABRD, DLG2, RP11-344N17.12, SYN1, SLC35F3, REEP1, KRTAP10-8, NKX6-1, SSX11P, PCDHA3, KB-288A10.19, XG, MARK2P11, SSX8P, VN1R96P, RP11-159H10.1, PCDHB3, GPR142, KMO, NSUN6, SHTN1, IGHV3-71, AKAP7, MYOM2,
KDSR, CTD-2197M16.1, LIPI, OSGIN1, RP11-185O21.1, PCDHA2, SEPTIN5, SLCO5A1, GDAP1, RPL7AP64, ECE2, SCG2, GAL3ST2, TRAV1-2, TSPY20P, GPR42, NPW, RP11-369K16.1, SYT4, TRAPPC2P7, OR7E156P, PRKCB, XAGE1B, KSR1, PCDHB16,
RP11-157B13.13, RP11-157B13.3, TCERG1L, XAGE1A, STEAP2, HAP1, LONRF1, ALX4, ADGRG2, SSX9P, NQO1, DNAJC12, STEAP3, CRHR1, CDC37P1, NPY, RP11-552E4.3, ARC, SPANXN5, P2RX6P, KRTAP4-12, ASPH, PCDHA8, XKR3, CCDC171,
WDR70, G6PD, CLVS2, RP11-69M1.1, PCSK2, RP11-361A23.1, TAFA5, SPANXC, PNMA3, AP4B1, CCL26, AKR1B10, TXNRD1, CDH23, TRIM16L, IFNB1, AGAP12P, UGDH, PUDPP2, UNC5A, ESPNL, IGLV2-5, AKR1C3, KRTAP10-7, TMEM270,
PTPRN, SQOR, BTBD17, ABRAXAS1, TSPAN8, RP11-511B7.1, CSPG5, ENPP1, CSF1, KRTAP12-4, OLFM2, CHN2, MCF2, RP11-235D19.4, CTD-3187F8.12, AC073135.2, SQSTM1, NAMPTP1, CAPG, NAMPT, TENT5A, SSX3, P2RX6, GRM2, IGSF21,
TOX2, SRXN1, CGREF1, RTP5, C7orf57, QTGAL, HMGB4, GALNT9, LY96, TDO2, ADRB3, RP11-536C10.2, PRAME, FTH1, GSR, KLHL38, GFRA2, CLEC11A, GCLM, NRN1, SPANXD, TSPEAR, CD70, OASL, CTB-31N19.2,
RP11-344N17.15, KRTAP10-10, KIRREL3, MUPP, TSHZ3, CT47A7, AKR1C2, GYG2, EMP3, HHIPL2, ADORA1, IGLJCOR18, TRAV6, CH17-78J1.1, ASPHD1, JPH1, CALCB, COLEC10, LMO2, CCDC70, PSME2P2, TALDO1, IKBKG, LINC03043, GLG1,
MGAT5B, ARHGEF6, DCDC2C, RP11-435I10.3, RCN3, TMEM92, EBI3, NDST4, PCDHA1, MAPT, BFSP1, RP11-462H3.2, SLC24A3, CDRT15P5, CTD-3092A11.3, RAB5IF, OR2S2, SIGLECL1, AKR1C1, RPS3AP35, GP1BB, ITM2A, ZP3, WSB1, PGD,
RP11-13A1.2, RP11-274E7.2, FAM238B, IFNL3, OSGIN2, DUX4L46, MSC, NOP56P1, RP13-77O11.11, FTH1P12, CT45A6, ASIC2, SEZ6L, C6orf58, IGLON5, HTATIP2, LRRC4C, RP11-497K15.1, OR2S1P, CTB-31N19.4, FTH1P7, RP11-3B12.4, KRT8P43, ZNF114, FRMPD2B

Transcription factor: NR0B1 (nuclear receptor subfamily 0 group B member 1)
